Gene list: TG(18:3(9Z,12Z,15Z)/20:5(5Z,8Z,11Z,14Z,17Z)/20:4(8Z,11Z,14Z,17Z))
Species: Homo sapiens
Database: Harmonizome dataset HMDB Metabolites of Enzymes
Link: http://www.hmdb.ca/metabolites/HMDB55332
Set type: metabolite
Association: protein-metabolite associations by manual literature curation
Measurement: association by literature curation

Genes (34):
- PNLIPRP1 (pancreatic lipase related protein 1)
- MGLL (monoglyceride lipase)
- CES1 (carboxylesterase 1)
- APOA4 (apolipoprotein A4)
- PNLIPRP2 (pancreatic lipase related protein 2 (gene/pseudogene))
- MOGAT1 (monoacylglycerol O-acyltransferase 1)
- PNPLA3 (patatin like domain 3, 1-acylglycerol-3-phosphate O-acyltransferase)
- APOE (apolipoprotein E)
- CD36 (CD36 molecule (CD36 blood group))
- PLB1 (phospholipase B1)
- CEL (carboxyl ester lipase)
- LPL (lipoprotein lipase)
- LIPA (lipase A, lysosomal acid type)
- P4HB (prolyl 4-hydroxylase subunit beta)
- CETP (cholesteryl ester transfer protein)
- APOB (apolipoprotein B)
- SLC27A1 (solute carrier family 27 member 1)
- PNLIP (pancreatic lipase)
- LIPE (lipase E, hormone sensitive type)
- DGAT2 (diacylglycerol O-acyltransferase 2)
- CPT1A (carnitine palmitoyltransferase 1A)
- CPT2 (carnitine palmitoyltransferase 2)
- MOGAT3 (monoacylglycerol O-acyltransferase 3)
- APOA5 (apolipoprotein A5)
- PNPLA4 (patatin like domain 4, phospholipase and triacylglycerol lipase)
- LIPG (lipase G, endothelial type)
- CPT1B (carnitine palmitoyltransferase 1B)
- MTTP (microsomal triglyceride transfer protein)
- DGAT1 (diacylglycerol O-acyltransferase 1)
- APOC3 (apolipoprotein C3)
- APOA1 (apolipoprotein A1)
- MOGAT2 (monoacylglycerol O-acyltransferase 2)
- LIPF (lipase F, gastric type)
- LIPC (lipase C, hepatic type)
